# genital neoplasm

Organism: Homo sapiens
Source: Harmonizome dataset HPO Gene-Disease Associations
Set type: phenotype
Association: gene-phenotype associations by mapping disease genes to disease phenotypes
Measurement: association by data aggregation

A tumor (abnormal growth of tissue) of the genital system. (Human Phenotype Ontology, HP_0010787)

Genes (74):
- AKT1 (AKT serine/threonine kinase 1)
- APC (APC regulator of Wnt signaling pathway)
- AR (androgen receptor)
- AXIN2 (axin 2)
- BAX (BCL2 associated X, apoptosis regulator)
- BMPR1A (bone morphogenetic protein receptor type 1A)
- BRCA1 (BRCA1 DNA repair associated)
- BUB1 (BUB1 mitotic checkpoint serine/threonine kinase)
- BUB1B (BUB1 mitotic checkpoint serine/threonine kinase B)
- BUB3 (BUB3 mitotic checkpoint protein)
- CDH1 (cadherin 1)
- CDKN1C (cyclin dependent kinase inhibitor 1C)
- CEP57 (centrosomal protein 57)
- CTNNB1 (catenin beta 1)
- DCC (DCC netrin 1 receptor)
- DHH (desert hedgehog signaling molecule)
- EP300 (EP300 lysine acetyltransferase)
- EPCAM (epithelial cell adhesion molecule)
- EWSR1 (EWS RNA binding protein 1)
- FGFR2 (fibroblast growth factor receptor 2)
- FGFR3 (fibroblast growth factor receptor 3)
- FH (fumarate hydratase)
- FLCN (folliculin)
- GATA4 (GATA binding protein 4)
- GNAS (GNAS complex locus)
- H19 (H19 imprinted maternally expressed transcript)
- HMGA2 (high mobility group AT-hook 2)
- IDH1 (isocitrate dehydrogenase (NADP(+)) 1)
- IDH2 (isocitrate dehydrogenase (NADP(+)) 2)
- KCNQ1OT1 (KCNQ1 opposite strand/antisense transcript 1)
- KIT (KIT proto-oncogene, receptor tyrosine kinase)
- KLLN (killin, p53 regulated DNA replication inhibitor)
- KRAS (KRas proto-oncogene, GTPase)
- LRRFIP2 (LRR binding FLII interacting protein 2)
- MAP3K1 (mitogen-activated protein kinase kinase kinase 1)
- MCC (MCC regulator of Wnt signaling pathway)
- MLH1 (mutL homolog 1)
- MLH3 (mutL homolog 3)
- MNX1 (motor neuron and pancreas homeobox 1)
- MSH2 (mutS homolog 2)
- MSH6 (mutS homolog 6)
- NFIX (nuclear factor I X)
- NR0B1 (nuclear receptor subfamily 0 group B member 1)
- NR5A1 (nuclear receptor subfamily 5 group A member 1)
- NRAS (NRAS proto-oncogene, GTPase)
- NSD1 (nuclear receptor binding SET domain protein 1)
- PDGFRL (platelet derived growth factor receptor like)
- PIK3CA (phosphatidylinositol-4,5-bisphosphate 3-kinase catalytic subunit alpha)
- PMS1 (PMS1 homolog 1, mismatch repair system component)
- PMS2 (PMS1 homolog 2, mismatch repair system component)
- PRKAR1A (protein kinase cAMP-dependent type I regulatory subunit alpha)
- PRKN (parkin RBR E3 ubiquitin protein ligase)
- PTCH1 (patched 1)
- PTCH2 (patched 2)
- PTEN (phosphatase and tensin homolog)
- PTH1R (parathyroid hormone 1 receptor)
- PTPN12 (protein tyrosine phosphatase non-receptor type 12)
- PTPRJ (protein tyrosine phosphatase receptor type J)
- RAD54B (RAD54 homolog B)
- SDHB (succinate dehydrogenase complex iron sulfur subunit B)
- SDHC (succinate dehydrogenase complex subunit C)
- SDHD (succinate dehydrogenase complex subunit D)
- SETBP1 (SET binding protein 1)
- SRY (sex determining region Y)
- STK11 (serine/threonine kinase 11)
- STS (steroid sulfatase)
- SUFU (SUFU negative regulator of hedgehog signaling)
- TGFBR2 (transforming growth factor beta receptor 2)
- TP53 (tumor protein p53)
- VAMP7 (vesicle associated membrane protein 7)
- WNT10A (Wnt family member 10A)
- WRN (WRN RecQ like helicase)
- WT1 (WT1 transcription factor)
- WWOX (WW domain containing oxidoreductase)

Link: http://compbio.charite.de/hpoweb/showterm?id=HP:0010787
